Organism: Candida albicans SC5314
Source: Gene Ontology annotations
Aspect: molecular function
Evidence codes: IEA electronic annotation

Genes annotated directly (2):
- CAALFM_C114050CA (ATP-dependent 3'-5' DNA helicase): enables, IEA
- RTF1 (Rtf1p): enables, IEA

GO term: bubble DNA binding
Binding to DNA segment that contains a bubble. A bubble occurs when DNA contains a region of unpaired, single-stranded DNA flanked on both sides by regions of paired, double-stranded DNA.
Identifier: GO:0000405
Parent terms: is a DNA secondary structure binding
